Structure: hypopharynx anlage in statu nascendi
Species: Drosophila melanogaster
Database: Alliance of Genome Resources curated wild-type expression
Description: Anlage in statu nascendi in the blastoderm embryo that will give rise to the hypopharynx anlage.
Identifier: FBbt:00016000
Synonyms: Asn HyPh
Parent terms: is a anlage in statu nascendi; part of stage 5 embryo; part of anterior ectoderm anlage

Genes expressed here (9):
- lab (labial): (embryonic stage 5, RNA in situ); (embryonic stage 4, RNA in situ); 1 more
- mid (midline): (embryonic stage 6, RNA in situ); (embryonic stage 4, RNA in situ); 1 more
- sktl (skittles): (embryonic stage 4, RNA in situ); (embryonic stage 6, RNA in situ); 1 more
- kn (knot): (embryonic stage 4, RNA in situ); (embryonic stage 5, RNA in situ); 1 more
- gsb (gooseberry): (embryonic stage 6, RNA in situ); (embryonic stage 4, RNA in situ); 1 more
- hry (hairy): (embryonic stage 6, RNA in situ); (embryonic stage 4, RNA in situ); 1 more
- Lac (Lachesin): (embryonic stage 6, RNA in situ); (embryonic stage 5, RNA in situ); 1 more
- Lim1 (LIM homeobox 1): (embryonic stage 4, RNA in situ); (embryonic stage 5, RNA in situ); 1 more
- btd (buttonhead): (embryonic stage 4, RNA in situ); (embryonic stage 5, RNA in situ); 1 more
